Organism: Mus musculus
Source: ChIP-Atlas target genes
Method: ChIP-seq peaks within 1 kb of the transcription start site, averaged over public experiments; at most 1,000 genes are listed

Genes ranked by mean peak score (21):
Cyth1, Acoxl, Slc30a1, Myt1, Ak1, Rtkn, Hes6, Apc2, Speg, Smc6, Gen1, Aldh3b1, Rara, Nwd1, Gstm6, Ccnd1, Myf5, Sox21, Sox10, Nanog, Sirt1

Factor: Carm1 (coactivator-associated arginine methyltransferase 1)
